Organism: Homo sapiens
Source: Enrichr library Virus-Host PPI P-HIPSTer 2020
Set type: human proteins that interact, or are predicted to interact, with a virus or viral protein
Resource: http://phipster.org/

Genes (135):
ADGRA3 ADRB2 ALPK2 ALPK3 ARHGEF4 ARRB2 ATM ATP1B1 AXL B2M BAG3 BARD1 BRCA1 BSG BTN3A2 BTNL10P CADM2 CD200R1L CD300C CD8A CDK2 CEACAM16 CEACAM19 CEACAM21 CHL1
CLMP CRTAM CTNNB1 DIAPH1 DTX3 ECT2 EGFR EPHA1 ESAM ESR1 EVL EZR FASLG FCAMR FGFR4 FGFRL1 FMNL1 FN1 GRB2 GSK3B HHLA2 HLA-B HLA-C HLA-DMA HMCN1
HMCN2 HSPG2 IGSF11 IGSF5 IGSF9B IL18BP IL1B IL1RAPL1 IL40 ITGA4 KALRN KAZALD1 KIR3DL2 KIR3DS1 LIG4 LILRB1 LILRB2 LILRB5 LRRC24 LSAMP MERTK MFAP3L MSN MUSK MYBPC2
MYBPHL MYOM1 NBN NEXN NPM1 NPTN NRG2 PALLD PARP1 PARP4 PAXIP1 PDE4D PDGFRL PFAS PSMD4 RAD23B RAPH1 RFC1 ROR2 SFN SIGLEC1 SIGLEC6 SIRPB2 SIRT1 SLAMF7
SMAD3 SRC SRPK2 STAT1 STAT3 SUMO2 TMIGD1 TP53 TRA TRB TRGV3 TRIB3 TTN UBC UBD UNC5A UNC5C VARS1 VCAM1 VCPIP1 VEGFB VSIG10 VSIG2 VSIG8 VSTM2B
VSTM2L VSTM5 WASF1 XRCC1 YWHAB YWHAE YWHAG YWHAH YWHAQ YWHAZ

Gene list: Human adenovirus 23 CR1 b protein (gene: E3)
